# sulfate adenylyltransferase (ATP) activity

Organism: Saccharomyces cerevisiae S288C
Source: Gene Ontology annotations
Aspect: molecular function
Evidence codes: IBA biological aspect of ancestor; IDA direct assay; IEA electronic annotation; IMP mutant phenotype; RCA reviewed computational analysis

Catalysis of the reaction: sulfate + ATP + H+ = adenosine 5'-phosphosulfate + diphosphate.

Genes annotated directly (1):
- MET3 (sulfate adenylyltransferase): enables, IDA PMID:10092498; IMP PMID:197388; IEA; IBA; 3 more

Identifier: GO:0004781
Synonyms: ATP:sulfate adenylyltransferase activity; sulphate adenylyltransferase (ATP) activity
Parent terms: is a sulfate adenylyltransferase activity
